microRNA set: NONHSAG050570
Species: Homo sapiens
Database: miEAA, NPInter precursor

microRNAs (3):
hsa-mir-148a, hsa-mir-148b, hsa-mir-448
